# FOXN1 (forkhead box N1)

Organism: Homo sapiens
Source: ChEA3 tissue library, lung
Content: genes co-expressed with the factor in samples of this tissue

Co-expressed genes (300):
FTHL17, SERPINB12, RP11-314A15.3, UQCRC2P1, RP11-402P6.2, OR6C3, RP11-366M4.19, CICP13, FOLH1B, KRT125P, ENPP7P11, RAD21L1, RP11-534I8.1, ACTL9, RP11-59D5__B.3, OR6B3, B3GALNT2P1, OR51L1, KCTD9P6, AC005255.6, UCP1, KLK15, CICP20, MAPRE1P3, PRG3,
GLUD1P9, IQCF4P, OR11H2, RP11-342M1.6, MAGEE2, AP000403.3, PDHA2, AC090954.5, TRIM60P15, KRTAP25-1, CH17-184J24.1, C1QL1P1, NDUFS5P4, LYPLA1P1, AC136352.1, MTND1P28, RP11-179G8.1, RP11-64C12.7, RP11-344N17.11, OR5B19P, RP11-768G3.1, RP11-282M24.1, ZNF646P1, HIRAP1, OR2T6,
USP17L27, USP17L28, USP17L29, USP17L30, OR7E160P, PCNAP1, SSX8P, RP11-16P20.2, CCDC42, RP11-88L20.1, OR5T3, LIPT1P1, RPSAP68, MTND3P13, FATE1, RP11-534P19.1, OR2AP1, C11orf40, PIGPP4, RP11-168P6.2, RP11-382M14.1, SNX18P5, RP11-182E14.1, CKS1BP5, FAM8A6P,
SAGE3P, RP11-344N17.9, C16orf78, SLC20A1P3, RP4-591B8.3, FMO10P, LONRF2P2, ABHD17AP9, FABP3P2, CTD-2613O8.1, RP11-54P19.1, RPL32P35, MARK2P13, RP11-399F4.1, SUPT20HL2, ABC9-43961700F1.1, MMP20, RP11-501H19.2, GUCY2F, INMT-MINDY4, RP3-431A14.4, BAK1P1, SH2D4B, KRTAP6-3, BTF3P14,
RP11-959I15.1, RP11-468N14.5, MTHFD2P6, AGGF1P7, ABCB10P3, FAM24A, CTD-2026G22.1, MED15P8, PCBP2P3, ABCD1P2, USP17L4, OR4K15, GFRA4, RP11-560G2.2, P2RY10BP, OR13A1, OR52N3P, CROCCP1, RP11-1042B17.2, RP11-309P22.1, MTND4P27, ARL2BPP8, IFNA16, OR4E1, CTD-2027I19.2,
OR2F2, SLC22A12, PRR35, RP11-613E4.5, AC018880.1, RP11-626K17.5, CICP11, MRPS15P1, OR10J5, RP11-390F10.3, RP11-365D23.4, RP11-126O22.9, VN2R3P, OPN1MW3, RP11-380I10.3, ZNF114P1, CES1P1, TUBB4BP5, FAM90A18, FAM90A19, AC018892.9, RP11-326A19.2, CYP3A7-CYP3A51P, PPIAP17, HNRNPA1P9,
WBP1LP11, KYNUP2, RPL35P6, RP11-684B2.5, RP3-369A17.6, OR4F7P, FTLP13, RNF152P1, PSKH2, OR5H1, PCNPP2, CH507-254M2.5, GOLGA8EP, RP11-529A4.15, THEMIS3P, OR10G6, OR2AG1, MTND1P24, ARPC4-TTLL3, SPATA31D5P, RP11-433P17.1, RP11-192B18.1, OR10G4, OR4L1, MAPK6P4,
DNAJB8, CEACAMP1, PRAMEF22, USP17L24, USP17L25, USP17L26, TMEM174, S100A9, MTND1P5, KRTAP8-3P, OR2T12, KRTAP9-12P, DUX4L33, RP11-104H15.12, KRT18P54, AC092638.1, RP11-325M4.2, DUX4L34, CTD-2014B16.1, OR14C36, RPSAP34, RP11-445P17.5, ITIH6, PRAMEF15, SLC34A1,
RP5-998G20.1, C1DP3, RP11-696L21.2, RP11-667M19.5, RP13-539F13.2, RP11-589N15.1, ASNSP3, OR4A4P, CTBP2P8, SPRR2B, SPATA31F2P, CTC-499B15.1, POM121L3P, NXPE2P1, NUTF2P7, RP11-372K20.1, OR5BM1P, RPL19P18, HSD3BP2, AC073072.6, RP11-955H22.4, TMPRSS11GP, BRS3, FEM1AP2, TRIM64DP,
GARIN3, KRT8P26, OR5B3, AMPD1, FAM166AP6, CT47B1, IL17REL, RP11-535N6.2, OR6C1, GAS2L1P1, PRAMEF34P, BBOX1, MIOXP1, RP4-669B10.6, GUCY2GP, RPL9P15, RP13-147D17.1, NAMPTP2, MTND4P5, ZNF299P, EI24P3, EPX, FKBP4P1, ERP29P1, RPL5P27,
FABP7, OR51I2, RP11-536C10.21, VN1R36P, NTMT2, RARRES2, TMEM89, SPTA1, SLC25A6P5, RP11-397G5.2, UBD, SPO11, ZNF541, RP1-20N18.10, RP11-746P2.6, OR3D1P, RP11-288D15.1, NODAL, AC079112.1, COX7A1, MTND5P35, MTND2P40, CYTL1, STRCP1, OR8K5,
OR51S1, DUX4L28, AP000641.1, VN1R13P, HPRT1P1, OR5BR1P, AC106883.1, OR4C15, OTP, TPM3P3, TRIM53AP, OR8K4P, TCP11X2, RP11-474L11.3, VWA8P1, HMGN1P2, WIZP1, CNGB3, MARVELD2, LA16C-60G3.6, RP11-380D15.2, OR8A2P, POU5F1P2, SYT14, RP11-545E8.1
